Organism: Xenopus tropicalis
Source: Gene Ontology annotations
Aspect: biological process
Evidence codes: IBA biological aspect of ancestor

Genes annotated directly: involved in, IBA (4):
- bckdk (branched chain ketoacid dehydrogenase kinase)
- pdk1 (pyruvate dehydrogenase kinase 1)
- pdk3 (pyruvate dehydrogenase kinase 3)
- pdk4 (pyruvate dehydrogenase kinase 4)

GO term: regulation of pyruvate decarboxylation to acetyl-CoA
Any process that modulates the frequency, rate or extent of the chemical reactions and pathways resulting in the formation of acetyl-CoA from pyruvate. In most organisms, this pathway links glycolysis to the TCA cycle, by a series of three reactions carried out by a multisubunit complex called the 'pyruvate dehydrogenase complex', even though pyruvate dehydrogenase activity describes only one of those reactions.
Identifier: GO:0010510
Synonyms: regulation of acetyl-CoA biosynthetic process from pyruvate
Parent terms: is a regulation of acyl-CoA biosynthetic process
Regulates: regulates pyruvate decarboxylation to acetyl-CoA
